RNA-DNA hybrid ribonuclease activity
Bos taurus, Gene Ontology annotations

Catalysis of the endonucleolytic cleavage of RNA in RNA-DNA hybrids to 5'-phosphomonoesters.

Identifier: GO:0004523
Synonyms: calf thymus ribonuclease H activity; ribonuclease H activity; RNase H activity
Parent terms: is a RNA endonuclease activity producing 5'-phosphomonoesters, hydrolytic mechanism
Aspect: molecular function
Evidence codes: IBA biological aspect of ancestor; IEA electronic annotation; ISS sequence or structural similarity

Genes annotated directly (4):
- FEN1 (flap structure-specific endonuclease 1): enables, IBA; IEA
- NYNRIN (NYN domain and retroviral integrase containing): enables, IEA
- RNASEH1 (ribonuclease H1): enables, IEA
- RNASEH2A (ribonuclease H2 subunit A): enables, IEA; ISS; IBA
